# MP_RENAL_TUBULE_HYPERTROPHY

Organism: Mus musculus
Source: MSigDB 2026.2.Mm, Mammalian Phenotype Ontology

increase in the bulk size of the loop of Henle, the proximal convoluted tubule or the distal convoluted tubule, due to cell enlargement

Members (6):
- B9d1 (B9 protein domain 1)
- Bcl2 (B cell leukemia/lymphoma 2)
- Hsd17b2 (hydroxysteroid (17-beta) dehydrogenase 2)
- Nek9 (NIMA (never in mitosis gene a)-related expressed kinase 9)
- Nphp1 (nephronophthisis 1 (juvenile) homolog (human))
- Ptgs2 (prostaglandin-endoperoxide synthase 2)

Exact source: MP:0011408
